Organism: Homo sapiens
Source: ChEA3, ARCHS4 co-expression library
Content: the 300 genes whose expression follows the factor's most closely across public RNA-seq samples

Co-expressed genes (300):
CAP2 CCDC186 GOLGB1 GOLGA4 TRIM28 AAK1 XRN1 CFL1 MRPL12 ZNF407 CELF2 U2AF2 BANF1 AHCY RPL29 NIN NACC1 BCLAF1 CDH12 SNRPB PRPF19 PFN1 SGIP1 HNRNPAB EIF5A
SREK1 RPL8 USP15 SORCS3 NELFB RCC2 PTPA TRIP11 RGPD6 BEND6 VARS1 SNRPA TRAF7 VCPIP1 SPTY2D1 E2F1 VPS13C POLR2E DNAJC3 CCPG1 MYBL2 PHB2 KLHDC3 LSM4 AKAP9
MAZ UFM1 BTBD2 CYC1 TTLL12 DPY19L2P1 RGPD5 TUFM HNRNPL WDR5 RPL18 POLD2 KMT2E BAG6 CBX2 H2AX ANKRD12 CARM1 PRELID1 CCT3 CLIP4 TKT FBXL19 TUBB SEC31A
EEA1 PRRC2A TCF3 BSG MRPL11 USP5 PPP1R14B MCM3 SLK MAP3K2 N4BP2L2 PHB1 MCM5 PRKACA TYMS ALYREF KDM5A LMNB2 HDGF UNG NT5DC2 SRM PPIL4 SF3B1 DAZAP1
PTGES2 YPEL5 SCRIB MTA1 STRN4 CLUH ATAD3A TAX1BP1 SCG5 ADRM1 SCAF1 GNB2 SLC25A6 AKT1S1 TRAP1 ARF3 DNAJB14 TMEM263 INTS1 SAR1B CDC20 AFF4 EVI5 PDXDC2P MRPS34
RICTOR POLD1 ROCK1 MARCKSL1 ERF RBM42 RB1CC1 ZNF787 MDH2 MCM7 KIFC1 APEX1 ADD3 NME2 TDRD5 CEP85L SMARCB1 CHD1 HSD17B10 CORO1B SAE1 RPS2P5 C1QBP CHD2 GFPT1
PSMD3 AP2M1 PKMYT1 KMT2C BOP1 SCAF11 ZNF598 PRKCSH ILF3 RPS15 NOC2L GIT1 CALM3 LNPEP PUS7L MAP2K2 JMJD1C ZNF451 DYNLT3 KLHL2 SEC22B STUB1 EIF3B LRP3 PNPLA8
BOD1L1 SHOC2 KCNC2 FNIP1 SART1 ARFGAP3 ARF4 RANBP1 RPL28 GSK3A FEN1 UBE2M RAB1B VPS13B CSNK1A1 SLFN5 TELO2 SLC39A1 CCT7 RPL10A CTDNEP1 FBRSL1 PLK1 ADGRL1 ELAPOR1
ELL2 BDP1 TUT7 CSNK1G1 PAICS PABPN1 PPP4R2 ATXN7L3 PKN1 CYLD FOXM1 UBA1 FSCN1 MRPL37 MRPL28 ZNF800 ARCN1 CHAF1A PPP1R2 SCAMP1 DVL1 CDK16 CAD FAM91A1 CAST
SCG2 SUCO TUBA1B RECQL4 CKS1B SLC29A2 KLF16 HELZ PPP1CA SETX THOP1 ZWINT B4GALT2 SELENOK WASHC4 BLTP1 AP2S1 SERINC1 TK1 CDC42SE2 INO80E RNF6 UBTF UBE2Q2P11 UBE2S
RAN AURKAIP1 CLK1 CFAP91 ARHGDIA ARID4B EDEM3 PRR12 PARP1 PES1 UQCRC1 SSRP1 CLDN12 HMGA1 TVP23B FUS CDCA5 ATN1 MLLT1 AKT1 GRINA RPS5 PDAP1 MRPL4 TMEM59
TNPO2 UBQLN4 ZNF442 PA2G4 AURKB CHGB ITSN2 PHGDH YTHDF3 NME4 RIOK3 MBNL2 CENPB ZNF865 NIPBL GPATCH2L CHD9 MBD3 SMG1P1 WHAMM SAMD1 MT-CO3 HNRNPM CDC34 ANAPC2

Transcription factor: TMF1 (TATA element modulatory factor 1)
